Organism: Xenopus tropicalis
Source: Alliance of Genome Resources disease annotations
Evidence codes: IEA electronic annotation

Associated genes (1):
- tgfbr2 (transforming growth factor beta receptor 2): implicated via orthology, IEA based on Tgfbr2 (Mmu)

Disease: cleft soft palate
A cleft palate that is characterized as a fissure type embryopathy that affects in varying degrees the soft palate.
Identifier: DOID:0110214
Synonyms: cleft velum; cleft velum palatinum
Parent terms: is a cleft palate
